Disease: Coffin-Siris syndrome 7
Species: Danio rerio
Database: Alliance of Genome Resources disease annotations
Description: A Coffin-Siris syndrome characterized by global developmental delay with mild to moderate intellectual disability, speech impairment, behavioral abnormalities, poor overall growth, coarse facial features, and hypoplastic fifth toenails that has material basis in heterozygous mutation in the DPF2 gene on chromosome 11q13.1.
Identifier: DOID:0112369
Synonyms: CSS7
Parent terms: is a Coffin-Siris syndrome
Evidence codes: IEA electronic annotation

Associated genes (2):
- dpf2 (double PHD fingers 2): implicated via orthology, IEA based on DPF2 (Hsa)
- dpf2l (D4, zinc and double PHD fingers family 2, like): implicated via orthology, IEA based on DPF2 (Hsa)
